Gene set: GOBP_NEGATIVE_REGULATION_OF_IMMUNE_EFFECTOR_PROCESS
Species: Mus musculus
Database: MSigDB 2026.2.Mm, GO biological process
Description: negative regulation of immune effector process
Exact source: GO:0002698

Members (147):
4930438A08Rik A2m Abr Ahr Angpt1 Anxa1 Apoa1 Apoa2 Arg1 Arrb2 Ascl2 Bcl6 Bcr Bst2 C4bp Ccr2 Cd22 Cd274 Cd300a Cd46 Cd55 Cd55b Cd59a Cd59b Cd69
Cd80 Cd84 Cd96 Ceacam1 Clec12b Clec2d Clec4g Clu Cr1l Cr2 Crk Cuedc2 Cx3cr1 Dusp10 Dusp22 Enpp3 Fbxo38 Fcgr2b Fer Fgl2 Foxf1 Foxj1 Foxp3 Gfer Grb2
Grn Havcr2 Hfe Hlx Hmox1 Ifnb1 Igf2 Il10 Il13ra2 Il2 Il20rb Il33 Il4 Il4i1 Il4ra Il7r Inpp5d Ins1 Ins2 Irak3 Irf1 Jak3 Klhl22 Klrb1b Klrd1
Klre1 Lag3 Lao1 Lgals1 Lgals3 Lgals9 Lilrb4a Loxl3 Mapk3 Masp1 Muc4 Nckap1l Ndfip1 Nectin2 Nectin4 Nod2 Parp3 Pdcd1 Pf4 Ppp3cb Prkaa1 Prkdc Ptpn6 Ptprc Pvr
Rabgef1 Rc3h1 Rc3h2 Rps19 Serpinb9 Serpinb9b Serpinb9c Serpinb9d Serpinb9e Serpinb9f Serpinb9g Serpinb9h Serping1 Sh2d1b1 Sh2d1b2 Siglecg Slamf1 Slamf8 Smad7 Socs5 Spi1 Spn Stat5a Susd4 Tap1
Tap2 Tbx21 Tgfb1 Tgfb2 Tgfb3 Tigit Tmbim6 Tnf Tnfaip3 Tnfsf18 Tnfsf4 Ufl1 Usp5 Vpreb3 Vsig4 Vsir Ywhag Zbtb7b Zc3h12a Zfp35 Zp3r Zpbp2
